Organism: Mus musculus (genes given as human orthologs)
Source: Harmonizome dataset MPO Gene-Phenotype Associations
Set type: phenotype
Association: gene-phenotype associations from phenotyping studies of knockout mice
Measurement: association by various assays depending on phenotype

Genes (7):
- AGT (angiotensinogen)
- AKR1B1 (aldo-keto reductase family 1 member B)
- CDKN1C (cyclin dependent kinase inhibitor 1C)
- FGF10 (fibroblast growth factor 10)
- FGF7 (fibroblast growth factor 7)
- ID2 (inhibitor of DNA binding 2)
- SDC4 (syndecan 4)

Gene list: abnormal kidney inner medulla morphology
any structural anomaly of the inner medullary region of the adult kidney containing collecting ducts and the long loops of Henle (Mammalian Phenotype Ontology, MP_0011333)
Link: http://www.informatics.jax.org/searches/Phat.cgi?id=MP:0011333
